Organism: Danio rerio
Source: Alliance of Genome Resources disease annotations
Evidence codes: IEA electronic annotation

Associated genes (1):
- gck (glucokinase (hexokinase 4)): implicated via orthology, IEA based on GCK (Hsa)

Disease: familial hyperinsulinemic hypoglycemia 3
A hyperinsulinemic hypoglycemia characterized by autosomal dominant inheritance of a reduced threshold for insulin release and hypoglycemia induced by fasting or protein rich meals that has material basis in activating mutations in the GCK gene on chromosome 7p13.
Identifier: DOID:0070216
Synonyms: HHF3; hyperinsulinemic hypoglycemia due to glucokinase deficiency; hyperinsulinism due to glucokinase deficiency
Parent terms: is a autosomal dominant disease; is a hyperinsulinemic hypoglycemia
